# ZNF213

Organism: Homo sapiens
Source: Harmonizome dataset JASPAR Predicted Human Transcription Factor Targets 2025
Set type: transcription factor
Association: target gene-transcription factor associations predicted using known transcription factor binding site motifs
Measurement: association by computational motif search

zinc finger protein 213. C2H2 zinc finger proteins, such as ZNF213, have bipartite structures in which one domain binds DNA or RNA and the other modulates target gene expression.[supplied by OMIM, Apr 2004] (NCBI Entrez Gene Database, 7760)

Genes (2500):
SLC39A13-AS1, ASMTL, NOTCH2NLB, H4C15, CERS1, TSPY10, LTBP3, RGPD2, BRD3, TMEM240, DOK7, SRMS, PPAN-P2RY11, ZNF777, ARPIN-AP3S2, ALPP, ASMT, RORA, FAM25G, SPATC1L, PRR20E, PRKCA, FANCA, MEX3D, GRID1,
BRD1, NPTXR, KLK6, POLR1D, ADCY8, ZNF367, ADRA2C, ANKRD13B, MTRR, NCAPG2, WNT7B, CPNE2, LMBR1, CHD6, CAPZB, BEGAIN, NHLRC1, KDM7A, FARP2, LARP4B, CLSTN1, SCGB3A1, CTXN1, CDKN1C, CORIN,
PARD3, FMNL3, CITED4, ATG4B, THAP4, USP12, PLD6, NBPF10, RAB11FIP1, MGAT4B, VPS37C, AGO2, GDNF, CSTB, FBXL16, MLLT1, C1QTNF5, SH3GLB2, DIPK1B, LRP11, ASPNAT, PPP4R1, AGAP1, UNKL, NPY4R2,
FBXW5, FNTA, KCNQ1, LHFPL3, USP32, EFNA2, ALPK3, CFAP410, HAGH, H3C7, TMEM271, CFAP90, PXDN, FAHD1, KRTAP5-11, PRICKLE1, CDH15, KAT6A, FBXW4, UBE2G1, MCFD2, PAXIP1, MSI1, PHF21B, CTU2,
PIGU, USP24, NDUFAB1, LEMD2, SLIT3, KLF16, SUMO2, RAP1GAP, ST6GAL2, FASN, FBXL14, IDH2, P3H1, MYO1E, CACNG6, ECHS1, CAPN15, CCZ1B, RFNG, TRABD2B, DPEP2, INSYN1, BARX1, STK24, ANKRD18B,
PIP5K1C, PDGFB, PANX2, FYN, DNMT3A, FA2H, RPLP2, PGGHG, RANBP9, MFHAS1, STK39, SDC3, GAS7, NANOS1, XYLT1, MAFG, BLTP3B, SLC45A4, PDLIM7, RNF166, RIPK4, PKDCC, SLC2A4RG, CREBBP, LMNB2,
PPP1R14B, LEPROT, WNT7A, EN2, SPAM1, KLF13, GNA11, UNC13D, FBXO31, RGMA, ELOVL1, PITPNM1, SLC66A1, LY75-CD302, ANOS1, PXMP2, PRKX, GFOD1, MMP28, MRPL40, RAPGEF1, LGALS12, SLC66A2, SLC2A1, L1CAM,
ZNF629, LRRC38, TNFRSF4, ZFR, ZNF746, MTCL2, BID, FZD9, USP34, PMEPA1, MMAB, DUSP7, RALGDS, AP5B1, RGS9BP, LIMD2, POLR2L, SMIM44, EIF4E3, ZCCHC14, LYL1, NPIPA2, SEPHS1, NR2F6, SHISA8,
SMURF2, NAPSA, EBF4, SLC25A23, IFFO2, MAN1A1, FZD5, HNRNPC, KIAA1549, PRSS22, NLRP3, SCMH1, TAF4, RASGEF1A, NCOR2, NALCN, CEP104, DFFB, TP53INP1, GAMT, TET3, POTEM, ADAMTSL4, MNT, POTEF,
STKLD1, F8A3, TMEM132D, PLPP1, ANKMY1, ANXA8L1, AKR7A2, GUCY1A2, FLNC, PITPNA, OBSCN, OTUD4, TTC7B, SYCP2, SOCS3, ZFR2, TMEM171, RAB4A-AS1, C8G, ARHGEF16, AGPAT3, SMIM10L2B, TESK1, LRRC47, OPN1MW3,
ZCCHC24, TBPL2, NPPC, CEBPD, JAG2, AFG3L2, LRRC26, BMP8B, TMED7-TICAM2, CATSPERQ, SCO2, RRP1B, PWWP2B, NINL, IQANK1, IRX2, ABCA3, TSPAN9, USP48, KDELR2, SALL1, INPP5A, LPCAT1, FGFR3, LRIG1,
POU6F1, FAM174C, INPP5E, RGS19, TCERG1L, EPB41L4B, ATL3, FBH1, ITIH5, SLC25A34, ATP6V0C, PPP2R3B, PLCXD1, STOX2, PCNT, SUSD1, SOS2, TIGD5, RNF126, ANKRD44, MOGAT1, NOTCH1, RYK, GSC2, GRSF1,
PTPN3, PALM2AKAP2, FNDC10, KPNA4, INF2, TLE5, RAB32, PNCK, EHMT1, ST8SIA6, FAM47E-STBD1, PGF, EOGT, CMIP, TARBP1, BEND7, NLRP4, KCNJ10, STK10, SLC4A11, NUP210, CHKA, MYZAP, ERO1A, UBL4A,
RGPD6, COMTD1, ARC, BCL7C, SHISA6, LYNX1, RNASE12, SHE, TONSL, TDRD10, DEGS2, PABPC4, EPHB2, KIAA2013, CYB561, PTPRA, NPDC1, IHH, MPST, CRTAC1, PLXNB2, CYBA, SLC12A7, PRX, GNPTG,
POTEH, FAM163B, GATA5, EVA1B, TRAPPC14, SQSTM1, SURF4, ANKRD11, EPOP, NOL4L, COLEC11, CPNE7, VWCE, LRRN2, POLR2J3, DOC2B, CCNF, NACC2, TMEM59L, IRF2BPL, COPRS, ZNF512B, NADK2, DIP2C, TCFL5,
GPR153, LARP6, CYB5R3, TDRP, FLII, C2CD2, TRIM47, BRD4, BRF1, C1QL2, EFS, FCHSD2, DMTN, JMJD1C, NTSR1, NRAS, EEF1D, LIN9, LRP5, AMFR, MICALL2, PLPP4, DNLZ, ARHGEF35, RPH3AL,
EMILIN3, WT1, ENTREP2, SYT15B, CHPF, TGM1, CSNK2A2, OPRL1, SDF4, DMPK, CNOT6L, SEMA7A, CDAN1, DUSP3, CTAG1A, MPZ, TMEM129, SLC18A3, SCRIB, SLC12A8, SPDYE10, MAN1B1, TBC1D9B, KLF3, HOXA13,
RNF19B, GYS1, CD209, METTL24, SHISA2, SHC2, ZNF236, SPIRE1, SLC7A10, CHAD, ICOSLG, CDC34, METRN, RAB40B, UBE2J1, SLC35E4, RNF208, SALL3, BAK1, REV1, MOB3B, CACNA1H, PLCD1, TSPAN14, CLCN7,
DPYSL3, PTPRN2, TMDD1, PLXNA3, LYPLA1, RNASEH1, BRD7, TEAD3, NRARP, CWH43, INHBB, TMEM141, SEMA6B, PRDM15, FUOM, NBPF14, PNMA6A, CCDC194, BEAN1, CYP2R1, AHNAK2, SEC14L2, PLIN4, RAI2, TSR3,
SHB, PHIP, H1-0, PCGF6, PLEKHN1, DDTL, MTSS2, CTNNAL1, DNAJC5, CDYL2, IGDCC3, SPAG9, RBPMS2, ZNF775, BTBD6, TMEM132B, DPEP3, DPF1, ABCB10, SRRM5, PPP1R9B, TGFA, SSH3, ZNF395, GPR27,
MYO5C, WNT3A, ENKD1, CSMD1, PITPNM2, VDAC1, PLCB3, SLC25A13, RRAGC, ILKAP, METTL21A, KLF15, PLXND1, ZNF296, PKD1, FOXI2, TMEM9B, CD248, CNRIP1, FBXO2, MYO5B, ZNF160, ASTN2, ZNF316, ANKRD16,
DBNDD1, TMEM158, MOGAT3, TSPAN2, TRPM5, SMPD4, ZC3H12C, HACD1, CARM1, FOXD1, SLC27A5, ZMYND19, SLC45A1, CLBA1, PXDC1, ADAP1, HELZ, SCRT2, VAV2, PIGZ, NSMAF, ITGB1BP1, EIF4H, RNF103-CHMP3, VARS1,
MYO10, RGS11, GALP, EEA1, HRH3, SNAPC4, RPS6KL1, ERC2, PLK3, PATZ1, EPPK1, ROGDI, SLC25A24, AP3B2, CAMK2G, GPR146, ZDHHC20, APCDD1L, BCKDK, NFYB, PIAS3, CDC42BPB, CASK, CLASP1, SF1,
PPDPF, PKP3, PITX3, CHSY1, CABP4, ERLN, NPC2, NETO1, COPZ2, FAM3A, ALX3, SLC25A22, STIMATE, STIMATE-MUSTN1, HCN2, GCH1, LZTS1, RFLNA, DHRSX, TOM1L2, CHST3, RASGEF1C, UBE2J2, DGKE, POTEB3,
PRDM12, NUDT19, DUSP12, MARCKSL1, PDZD4, RAB20, PGBD5, CBLN3, NHSL1, RAB11FIP4, BEND6, PRPSAP1, HCN4, FAM78B, ZBTB46, PDE6B, KIF26B, TRIM7, MROH6, TWIST2, ACTN4, ADAMTS8, DHH, ASAP1, RASGRP2,
CAMSAP1, SFMBT1, LPIN2, PKDREJ, TTLL9, DUSP15, MACROD1, PDE7A, TMEM134, DRC3, ST3GAL1, DNAJC1, SCN1B, RNF224, SLC25A29, DOP1B, SLC25A6, RGS7, ENTPD2, LIME1, BMP7, PLPPR3, DRAP1, CD7, RHBDF1,
CLIP1, TMEM18, MTA1, KCNA7, TREX2, BAG5, COA8, KRT17, RNF103, LAMA5, GFUS, ATP5F1D, PTGDS, VPS37D, PRNP, SLC38A3, DOCK6, CADPS, DNASE1L2, SF3A2, NKX2-4, CHADL, LINGO3, LDLR, INAFM2,
GATD1, MRPS34, GAL3ST3, CDK2AP1, MYO15A, PPP1R35, NRBP2, TCF7L1, SPG7, KANK2, PRAP1, CCNK, PKMYT1, PRSS36, PSCA, PANK1, FZD10, CXCL14, TCF25, BAD, ZNF600, SLC22A31, DGKI, LPAR1, LAMA4,
CDH17, MUC6, AIRE, SYPL1, TNFRSF12A, GSG1L, PIP4K2A, TRIM65, LRP3, ANKRD13D, APAF1, IKBIP, TRIM33, PGP, SLC22A23, RIPK2, AIFM3, FEM1C, POC1B-GALNT4, KCNB1, TMEM229A, KCNMA1, CRTC3, ETF1, RTL6,
RNASEH2A, ASPG, SIGIRR, RTN4RL1, FOXD2, KCTD11, SHROOM1, RILPL1, CRHR1, SH2D3C, PRDM10, CACNA1B, WIZ, CDC42EP5, TULP3, TBX2, CSNK1G2, EZH2, RDX, CTXND1, PPP1R12C, FRRS1L, RASSF2, CABLES2, CELSR1,
FBXL15, PRG2, AQP5, GPRIN1, STX1A, MINDY4, HELZ2, CMTM4, CARD9, FGD1, FBXL17, IRS2, GBX2, CREG2, JPH4, MMP23B, IGFBPL1, EGLN3, SNCG, SCRT1, DNAJA2, USF2, ADAM19, NATD1, FBLN2,
METRNL, BATF3, EGLN1, FBXO24, SLC26A1, PNPLA4, ACSS1, MXRA7, ZFTRAF1, CHORDC1, SLC22A3, IL11, SERPINE2, KDM2A, SH3BGRL, HOXD13, LFNG, ANKRD65, CARD10, LRRC73, S100A9, GPSM1, MROH1, FAM89A, ARHGDIA,
IL31, CUEDC1, S100A10, LHX4, ABHD15, CERS6, SOX18, EMID1, SELENON, OTUD1, DESI2, GPR152, GIT1, ASB10, H2AC11, PSMG2, IRAK1, ATRNL1, NACAD, AMER1, PEDS1, ITSN2, PRRT4, RET, HS3ST6,
SFTPA2, CDH22, SCAF4, BCORL1, PRKD2, LOXL4, TIAL1, CASKIN1, MCAT, SCN5A, ADGRG3, YTHDF1, KCTD15, PDGFA, SEMA4D, TMEM65, IRF2BP2, RGS10, GIGYF1, BICD2, SETD1B, TRABD, SEPTIN5, CEBPA, SLC2A6,
PAX6, CD151, TPM2, EHMT2, SAPCD2, TMC4, SKI, HMX1, SOX21, ZNF319, ESYT2, CCDC40, DGCR2, LPCAT4, B4GALT7, KIAA0930, CTNNBIP1, FAM131B, CLTCL1, TMEM121B, ZHX3, ZMYM2, FSTL1, PEAK1, IGDCC4,
TMEM80, ARPC4-TTLL3, PCYT2, IRF4, NES, ING3, MED16, USP25, USF3, TSTD1, HECTD4, FLT4, CNGB1, KCNG1, CBX4, TNNI3, CLTB, GFPT2, CASZ1, SLC38A1, MAB21L4, TIMP2, GABBR2, NSMF, ZXDC,
PTPMT1, AK8, NME3, UQCC5, UFSP1, SH3PXD2A, NPHS1, TNFSF4, RPS6KA5, GALNT9, LYNX1-SLURP2, ANGPTL6, MFSD6L, GATA2, PDE8B, PEAR1, SLC6A4, ATP2B4, TMEM114, CYTH1, PITPNM3, METTL8, HDAC4, CCDC188, TAFA5,
TNNI2, MESP1, HSBP1L1, FAM246A, RUFY2, PRSS27, SH3BP4, SHOX, GPS1, CSF3R, AQP12A, KLRG2, NPIPA8, GLDC, SLC9A7, ACOT7, ECE1, FAM120C, TPGS1, PIEZO1, CACNB2, FZD8, TMEM163, NFKBIA, PACS2,
EGFL7, MFNG, CENPVL2, NR5A1, SETD3, CENPVL3, UBE2Q1, PCBD1, ACE, DYNLT4, KPNA3, FANK1, DHX32, RAPH1, NUPR2, LBX1, KRTCAP3, ATP4B, NCS1, DLGAP1, ERBB3, FOXP4, SHC3, ANKRD52, TMC6,
TOX2, KANK4, GPR173, MEMO1, TTL, CCDC78, RNF130, LRIG3, TPSG1, CIAO3, NUBP2, UBE2S, TBXT, FLOT1, BNC1, CCNI, BACE1, GRM4, NHERF2, ZBTB34, REXO1, NPAS2, PDCD1, SLC48A1, LYPD2,
SLTM, TAS1R3, AQP12B, FOXM1, DUSP4, KMT2D, TTLL10, CYFIP1, RNF38, NT5C3A, PITX1, CDC50B, GALE, ARHGAP39, ALPL, SOWAHC, KIF13B, PPP1CA, GPR142, TACC3, NRG3, AZIN2, CUL3, IL3RA, SMAD9,
DALRD3, PARP12, TMEM179B, FGF4, RPS6KA4, RGS12, ARHGEF17, NMT2, MAPK12, CALML6, ATP6V1E2, FOXS1, TIRAP, ZIM2, PEG3, PIAS4, MAP3K6, EBF3, PROC, CLMN, NYAP1, TXN2, LTB4R, CIDEB, ULBP2,
ADAMTSL3, GALR2, KIAA1671, SSTR5, ACBD3, D2HGDH, CRMP1, MXD4, MSANTD2, SMIM46, C1QTNF12, CCER1, UNC119, MAPK11, CLDN3, DRC4, PPP2R2A, DLG5, MAD2L2, TESMIN, HTR7, ADAM8, RTL5, FAM110C, RBBP7,
MRC2, CFAP74, ARHGAP21, GTPBP6, TMEM184A, IFNAR2-IL10RB, KRTAP5-2, PDZD2, SSH1, PTGER4, TSEN34, NGF, PRICKLE2, TP53I11, MLXIPL, MTMR4, DLGAP3, MYO18A, ZFAND2A, CLASP2, PTGR3, TSPAN10, ZNF385B, TRIM71, CACNA2D3,
EVPLL, NTF4, BBS9, SH3RF1, ANKLE2, SH3RF3, ANKRD34B, MMP24OS, CASTOR2, WNT9A, WASL, KCNK3, CPSF3, ZIC2, C2CD4C, CNOT6, VCP, TM6SF2, COL8A2, PPP1R14A, C1QTNF1, DBX2, ZNF592, PRR18, PLEKHF1,
KCTD1, INO80D, NCOA2, EXOSC6, DCAF12L2, ARL6IP1, GOLGA3, ZNF497, FSCN2, LSM14B, RNF228, TMEM210, PHYKPL, PHLDA3, FAM171A1, ELF4, CCNE1, KIF5B, ATP2A3, IRF2BP1, B3GAT1, KIF13A, FERMT1, STAT3, LRRFIP1,
GPR20, CRYBA2, DICER1, FOXC1, DYNC1LI2, KCNK12, M1AP, SNTA1, GPR132, TMEM98, KCNG3, CBFA2T3, TMEM250, DYNLL1, KAT2B, DENND4B, WHRN, GPR68, ADRA1D, UCK1, TMEM52, SUV39H2, PAQR3, COLEC12, RARRES1,
POFUT2, SP4, ABCB9, SPPL2A, IFFO1, DNPEP, ZG16B, DACT2, SLC22A15, LRRC75A, CACNA2D2, SIAH2, MIF4GD, PAQR7, USP46, LCNL1, RASA3, BRAT1, DENND5A, TOR1A, TPTE2, ADRB3, ERFE, PPIB, IL17RA,
H1-10, THBD, TSEN54, NPAP1, ACAP3, LONRF2, CILP2, PTGIS, OXCT2, CYTH3, SCRN1, UNC5A, GALNT18, PROCA1, ZFPM1, SLC34A3, CALML5, CENPS-CORT, DCAF12L1, SKIL, DEAF1, NXN, ONECUT3, KSR1, PIGQ,
NHLRC4, DNAAF3, KIF17, RBM24, PHGDH, MYO1D, GRAMD2A, FSTL3, UBTD2, HOXD9, ADGRL1, FLT1, CDH23, ZBED1, LONP1, PAOX, CLEC4D, TBC1D16, ADAMTS16, NKX1-1, PREX1, TEX9, RAB6B, HGFAC, BCL9L,
BHLHE23, BCL11B, AXIN1, BTBD1, KCNJ4, GOT2, GJB6, CKB, JPH1, CORO2A, SELENOO, ALDH3B1, YBX3, CT45A8, GAS1, UBQLN4, RBM15, ZNF808, HOOK3, EFNA5, NLRP2B, MIA3, ANKRD36, TSGA10IP, SAE1,
ZNF318, KCNH2, TNIP2, OLFM1, TOLLIP, ARHGEF3, CLCF1, FSTL4, LRRC14, CACNG4, PDS5A, ADRB1, FOXO3, APOB, IL1RN, GPR26, CLDN23, HSPE1-MOB4, SEC14L3, ALPG, KIF25, EMX1, VWA1, EIF3A, ADI1,
GAA, SYSRN, BCL7B, KREMEN1, PAIP1, PARG, DCHS1, IQCE, RNF187, ZNF853, ITPRIP, GAPDH, KIF21B, DOCK9, GDPD3, LOC102724652, GNA13, COL9A2, CENPV, CARS1, EXOC7, LAD1, TGFB1, CLIP2, WDFY3,
SLC35B4, ZNF703, ATXN2, SLCO3A1, PVRIG, LMO1, NOM1, NTAN1, EZR, ENTPD6, RPL13A, ARFGAP2, CHAMP1, PHACTR3, RC3H1, VOPP1, ECHDC3, DUSP28, FAM217B, NKX6-2, KIAA1328, PHF21A, PCOLCE2, CDPF1, SCX,
ADGRB2, CDH4, SEC61A2, BICDL2, MAP3K10, HTRA3, CDH24, ABCB6, ZCCHC2, LHX1, L3MBTL4, SMCHD1, CCDC88C, ENG, LMTK1, SLC49A3, CLIC3, PHF2, KALRN, LMX1A, DERL3, GCN1, FGF18, CIBAR2, DHX34,
EPX, MBNL3, SNED1, RFFL, SP3, JUND, MAN1A2, DRGX, FOXI3, ATP8B1, GOLM1, AHCTF1, SGCB, CCDC12, LNX2, EIF5A2, MTNR1A, FBN1, MAP1LC3B, PDZRN3, MED15, CXCL16, MAP7, TMSB15C, PLA2G2C,
MCAM, PKIG, SUSD2, CHRNG, PLEC, CHN1, CARMIL3, KCNH8, CCDC9B, PAQR9, SLC39A4, RTP3, PPM1J, MMD, CDK9, KLHL25, STK26, SLC35D1, NUTF2, COPS3, TMEM86B, FZR1, TTC16, DENND5B, SYNJ2,
SLC52A2, NABP2, KIAA0753, TXNDC17, DNAAF11, FGF19, HBEGF, PTBP1, SLC6A19, KLHL29, ARSA, NHERF1, CDC25A, FAM81A, SCUBE1, CTDSPL, SLC25A21, EN1, SEMA3D, MED13L, AKR7A3, TBC1D3G, PPP6R2, LHX3, AGRN,
NAA25, FXYD6-FXYD2, LRRC37A3, UACA, EVPL, FNBP4, DIPK1C, TSPAN17, BAZ1B, COX19, EPHA4, TEKT4, SERP2, TRAPPC10, ACOT12, EPS8L1, SLC27A1, TNFRSF10A, RADIL, EPOR, ACTR1B, ADM2, PDLIM1, ZNF83, RSPO4,
CERK, MIDN, VAMP5, DOCK7, SOX1, GRK5, LGR4, RAP1GDS1, PLEKHH3, EPHB4, POPDC1, DENND6B, KMT5B, KMT2A, SYTL3, GNG13, CHEK2, TOR4A, LINC02762, RPS6KA1, ATP9A, HDHD3, GNAQ, PUSL1, UBE3A,
TEKTL1, FZD4, QRFP, TMBIM1, SOBP, SLC2A13, AJM1, NAP1L4, TCL1B, TMEM42, LETM1, ZSCAN29, REPS1, NCKAP5L, SETX, NUDT8, USP22, SLC5A3, MORN3, AK7, DNPH1, SIGMAR1, SLC25A4, FADS6, OCA2,
DNAAF5, SIGLEC16, ZNF25, PI4KA, SLC27A2, USP42, SHANK2, COL2A1, SOWAHB, ENAH, HNRNPUL2, SGK3, RNF223, GATAD2A, MGAT4D, DNMT3B, FBXO30, CCSER2, NDUFB7, GPRIN2, EMC6, HACD2, MORC4, SLC44A4, NUDT3,
SLC25A35, ZNF513, DOCK2, ZMIZ2, PAQR6, KIF11, IDE, GALT, ANKRD46, ISM1, TNFRSF6B, METAP1, POLGARF, WDR45B, RBFOX1, PHETA1, CCDC106, RNPS1, PPP2R2D, SLC6A20, SBK1, ZNF653, ORAI3, CA2, DGLUCY,
ALOX5, FAM193A, HMG20A, SLIT2, TMEM87B, AUTS2, TCTA, KEAP1, NTSR2, KDF1, WEE1, ZAP70, BRK1, COX5A, MLXIP, SRPK3, RUVBL2, DUS1L, ZDHHC1, TSPAN31, SLC16A14, NTN3, F8A1, F8A2, SLC35G5,
ANO9, CACNA2D1, TXNDC11, RHBDL1, DHX58, SHANK1, SURF1, CASKIN2, IGSF3, TTC6, PLEKHD1, DAGLB, STRN3, IER5L, TSPEAR, LKAAEAR1, PRSS21, EIF1AX, MUC5B, YPEL3, SH3GL1, DSCAM, ELF2, P3H4, OBP2A,
PRTG, STXBP1, NTAQ1, TKT, CCDC85C, AKAP8, RASAL1, ZNF584, TNFRSF18, TMEM221, SPNS2, NDST2, PROKR1, TBC1D20, SMIM29, IQSEC2, NPRL2, NELFB, SLC9A3, MAD1L1, FAM171A2, RPS2, HDAC10, SCT, ARHGEF1,
KANSL1, EOMES, XYLT2, TPD52L2, TUBB8B, SRD5A1, NSUN2, HES4, FRMPD1, PLAGL1, ATP8B4, LGALS7B, PRIMA1, UPP1, INS-IGF2, RCC1L, SLC38A2, ANKRD10, CAMTA1, FEV, KPNA1, SLC38A7, LMF1, RAB3A, HECA,
ANKRD9, TZMP1, BRCC3, IGFBP3, SRSF4, FKBP5, TENT5B, SOX8, LOX, PEDS1-UBE2V1, B4GALNT1, TBX4, GRIFIN, SPON2, ZIC5, MEIS3, TIMM21, CREB3L4, GPR161, TRPM2, ABTB1, MYH9, SMNDC1, HLA-C, PTPRT,
TEX261, NRP1, INSYN2A, C1QL4, PHF12, SH2D6, PEMT, BAMBI, RNF217, GLT8D1, RIMS4, ZC3HAV1L, CTRB2, COPG1, DST, RING1, LLGL1, CEND1, IGSF9B, PSMA7, CD24, KMT2B, DECR2, XKR4, NR4A2,
ADGRG2, FAM110D, BRME1, GBGT1, TBX21, IFNL4, ZNF277, TJP1, TNS3, DYNLT1, SACK1G, PEAK3, PLAGL2, THRB, LRRC75B, ELFN1, FAAP20, SEMA5A, KLF12, ANKRD27, SS18L1, SMIM38, MRGPRG, TMED8, SYTL2,
HEG1, MTCL1, RRBP1, GDPD5, BCL2L10, AGTPBP1, ZNF511-PRAP1, NRTN, SREBF1, HSPE1, THOC3, PANK4, LAMP3, SLC44A2, ZNF525, PDCD5, XPO6, GPBAR1, TIPE1, IFT22, HAGHL, FYTTD1, HLCS, FKBP1A, TEKT2,
MYO19, ZNF813, MROH8, SMIM22, SEPTIN12, SNX29, CBX6, PDCD6, ANKK1, STX2, NAP1L1, COX4I2, ITPK1, AFAP1L2, TMEM92, ENDOD1, SARAF, TRPC3, SLC66A3, VDAC2, NKX6-1, SLC8B1, CFAP73, NDUFB10, UBE2Q2,
TJP3, METTL26, DVL1, OVOL1, ZBTB24, CRB3, PTF1A, POLE, KLC3, IL10RA, MGAT5B, TP53BP2, SBDS, CHID1, OVOL3, CCKBR, CRIP2, CD37, CTPS2, TNFRSF13C, PLBD2, RHOC, CIMAP1D, GUSB, TCF20,
SERTAD1, FNBP1, TP53RK, FECH, MAGEA1, CCSAP, RPP25, KCNQ2, HOOK2, SUSD3, SLC6A8, ZNF343, WDFY1, ACER3, PRDM16, ABCG5, AKR1B10, PPP2R2C, FOXL3, ZDHHC14, B4GALNT3, ITPR1, ADNP, SFXN3, LRRC24,
DNMT1, S1PR2, MAP3K21, SLC16A2, MTMR12, MUC17, LMF2, NECTIN1, TDRD9, DDOST, GJC2, MAP3K15, E2F1, BCAM, MAP6, COTL1, TOX, RBFOX3, EGFLAM, TM9SF1, ITM2C, IRF7, ATP13A1, WWC1, TMEM178B,
KCNK1, KDSR, MLYCD, FAM246B, SNAI3, SNRNP35, LGALS3BP, ERN1, RANBP10, RIMBP3C, RIMBP3, CLDN6, CHST15, EXTL2, SLC30A7, ACSBG2, ADSS1, RPRML, DHX8, GPNMB, NIPAL2, TTYH3, CD79B, NELFCD, SVEP1,
SLC45A3, DGCR6L, RSAD2, CELF6, SRL, GPRIN3, JMJD8, CYSRT1, TMEM187, CRLF1, PHTF1, TM9SF3, MYH7B, IGF2BP3, THBS3, DNASE1L1, MAP4K3, VSX1, ST6GALNAC2, GIPC3, MAST3, COX7A1, ARHGAP6, ANKRD60, CORO1B,
WWC2, ZNF761, SDHA, CIAO1, TMEM127, FRMD4B, MRPS35, MAGEA4, CISD3, GNB2, MBOAT7, ADCY9, LCN12, TFCP2L1, COQ2, CPSF1, SEPTIN10, TMEM256, NOXO1, CLASRP, LRPPRC, MIER2, PLD5, HYAL2, DLGAP2,
LYSMD2, TMOD2, PFN3, ABHD3, MIB1, ZNF555, SECTM1, BARX2, RMP64, PIK3CB, CCDC122, OPRK1, GNAT2, GPS2, MRPL41, GIT2, SLC25A1, CEP43, SYNJ1, ZFAND5, BCAP31, DENND2C, HMGA1, SAFB, PPP3CB,
MAP3K9, ZC3H3, GCNT4, SYDE2, ZFP36L1, CCDC8, TRPC4AP, COL11A2, TFE3, CYP7B1, UBQLN1, RRAGD, CBX7, CATSPERZ, TSNARE1, MAPDA, NPRL3, PRM2, ADAM23, PTGES, SHROOM2, CTCFL, ARFGEF3, ACVR1C, TRAM1,
ADGRA1, BEX2, APCDD1, BHLHA9, RSPH3, SHISA7, TCEA2, CDH5, DUSP8, FN3K, S100A14, KHSRP, INPP5D, NOTCH3, DHRS13, HS1BP3, SPSB3, LNX1, MMEL1, ZBTB7C, ZNF517, GOLPH3, RNF39, AGAP5, PRR22,
ZXDA, VTN, LCA5L, HIVEP3, BRIP1, HSD17B3, HMGN1, SFTPB, CPOX, TNFSF13, PPP1R3E, PRKCZ, IPO4, AFF4, PXDNL, A4GALT, RNF24, TMEM150A, ZNF786, TTC9C, MAP6D1, KARS1, KRT72, ETNK2, CEMP1,
SAMD14, OGFOD3, PLA2G4D, NPC1, AKR7L, CDK5, ZFTA, MCM7, ADAMTS2, ZNF282, COLGALT2, SLC25A51, CCER2, PPP1R1A, NID1, HBA1, HBA2, ALYREF, PDE4C, SLC41A2, HRURF, PACSIN1, STRN, TMTC4, ENOX1,
CALM3, SMG1, TBXA2R, ABLIM2, ZNF260, POLR3H, PLEKHA6, ASCC3, PPM1H, BRD9, ZBTB32, TRIP13, SLC29A4, PDXK, TMEM54, PDF, SLBP, CPEB2, BHLHA15, NRN1L, PPP3CA, FXR2, MYRF, RFX1, ANAPC2,
SPATA31C2, ANXA11, RHOG, MRGPRE, KCNE3, SLC35C1, YIF1A, TAX1BP3, IGF2R, TPPP, ANKZF1, ATG9A, TMBIM6, CYB5A, PTPRS, SLC29A3, GLDN, CDK13, IZUMO2, DCLK3, INSM2, CENPT, MAGED4, GRIN2C, ZNF652,
HSPG2, SURF2, FUCA1, MTCH1, KIF18B, ZBTB45, ARPC1A, VPS4A, ATP11A, FOSL1, PCSK4, SLC25A37, R3HDM4, TMEM47, LDHD, ACTR5, GAREM1, IGFBP4, ZNF667, EPHA6, USP36, C1QTNF6, POU2AF1, MAJIN, TWF1,
TRANK1, DPY19L1, KIF3A, USP39, UBFD1, EARS2, SOX15, FUT7, MPPE1, SRPK1, KCP, MAPK8IP3, SDR16C5, GLRX3, CDC42EP2, ANKS6, EIF3G, KLHL21, ABHD16B, PALM, LILRA6, NAPRT, CENPU, PLCD3, RSPH6A,
ROPN1B, SLC6A6, ACP6, DNER, LIN7B, USH1G, ERICH1, UROD, OAT, KIF7, RGCC, HOXD10, B3GNT9, TIAM1, TENT4B, RAP2A, CARD16, PYGB, IMMP2L, RANBP1, CFAP99, PCED1A, ZMYND8, ZNF12, TMEM25,
SLC43A2, SPI1, REEP1, CLUL1, PDIA3, CORO2B, HNRNPR, KCNK9, SUSD5, JDP2, SATB1, CCDC158, KRTAP2-2, TRAF4, YBX2, LRRC74B, ASPDH, JOSD2, PLVAP, TSPAN5, SEC14L4, SHISA9, MVB12B, TAF1C, OCEL1,
ADCY5, ITGB2, SMTNL1, PLA2G3, POLN, HAUS3, FOXL2NB, INS, TMEM145, ERAS, TSC22D1, BOK, WDR55, PRKCSH, VIL1, SLC35D3, ATP1A3, NETO2, KCTD7, DMWD, PIKFYVE, THAP12, GVQW3, SPATA3, EPS15L1,
ACTG2, MACO1, STAB1, ZNF32, SMURF1, GRB10, TMEM238, ALG12, CLIC4, WDR47, ARHGAP45, RHPN2, SLC6A12, PERM1, CD8B2, GSDMA, GAB2, TLCD3B, ANKRD30BL, EHD4, EMP2, ASDURF, AXIN2, SLC30A1, BRSK1,
SACK1H, PROSER3, HERC3, RAB40C, SLC7A6, DUSP9, ADSS2, STK32B, TSPY8, TSPY4, TSPY9, DZIP1L, RAN, FKBP10, ABCA5, TAF11L7, OTC, FBXW7, WFDC1, NKAIN2, UTP11, KRTAP10-11, MRPL14, LRP8, GZF1,
CEBPG, PIM3, SMDT1, KCNS2, TP73, GRIK3, CCDC27, MTUS2, SLURP1, ATP6V1H, RIIAD1, VEZF1, SEL1L3, ASB6, H6PD, ST20-MTHFS, SLC30A2, SOX11, ATF5, CPQ, RNASE3, RBMY1D, FOXO1, CD99, NELFA,
ZNF724, DNAJB14, EGR4, DENND2D, PLSCR3, SUGP2, ZBTB12, AIFM2, PTGER3, BCOR, FOXL2, GABRQ, PDHX, STC2, CHRNA3, SDC1, YWHAH, SOX12, FAM220A, SMIM10L3, SNTG2, CACFD1, POFUT1, ELFN2, ATL2,
TELO2, OTULINL, IFT25, RPL8, ICMT, MISP3, NR3C2, MAMDC4, VPS26B, MCRIP1, TTC13, ARV1, ARMC6, PER3, GK5, NECTIN4, ABTB2, ZKSCAN2, HNRNPDL, DCUN1D2, RPUSD1, DPAGT1, MYB, APLN, SLX9,
MBD4, ELL, HORMAD2, CDHR2, STAU1, FAM78A, MYO5A, CLDN19, GCLM, QSER1, CLEC14A, B4GALT6, ADAM17, SH3BP2, SNX33, B4GALT4, MAP3K1, CAB39L, PRAG1, SLC33A2, ZNF764, UBE2D4, URGCP, B4GALT1, CUL7,
HSPB1, TRAPPC6A, STX16, ARMC5, WIPI2, TRIM36, FBXW11, SYNGR2, CHEK1, RNASE1, HIPK4, MAFK, TNFRSF10D, SESTD1, RIMS3, ZNF699, MRPL34, GLYCTK, EME2, FRYL, POMGNT2, TMEM82, TMEM200B, TMEM151A, ITGA11,
CARMIL2, LRPAP1, RHOD, GXYLT1, UQCR11, PIK3R5, DIO3, TMEM132C, ANKRD40, MIIP, AGMAT, ASL, HIBCH, GPR179, ELAPOR2, PRTN3, RNF207, CYP4F11, CASTOR1, LONRF1, TTC19, PTPRN, DENND1C, PGAM5, CDK3,
GSK3A, SULT1A1, FHIP2B, TNFRSF10B, TOP1MT, WNT11, FAM107A, SYNE3, ZNF7, SSX5, PVALEF, SKP1, BCL2L12, CD22, ANKRD63, GFRA4, SNX22, UPK3A, IL6ST, ZNF329, MCOLN1, TRAM2, BOD1, FOXJ3, OTOF,
KLHL26, FBXO6, SLC16A8, TRIB2, TMEM243, TRAPPC3, ATAD2B, RBMS1, RNF123, LOC102724428, KYAT1, MMP11, CCDC42, ZC3H7A, SPAG7, ERRFI1, FOXH1, PPP1R16A, SKOR1, ANKS1B, DCLK1, RNF122, RBBP8NL, NUPR1, CYP4V2

Link: https://ncbi.nlm.nih.gov/gene/7760
